OXT (Homo sapiens): relations recorded in curated interaction databases

OXT interacts with CUL2 (IntAct/BioGRID) [PMID 28514442, 33961781]; DCDC2 (IntAct) [PMID 32296183]; ESR2 (HPRD) [PMID 9501254]; KMT2A (BioGRID) [PMID 14607844]; NCK1 (IntAct) [PMID 17474147]; NFS1 (IntAct/BioGRID) [PMID 28514442]; NIF3L1 (IntAct/BioGRID) [PMID 28514442]; OXTR (HPRD) [PMID 10698266]; PREP (HPRD) [PMID 12173]; SHC1 (IntAct/BioGRID) [PMID 28514442, 33961781]; TXNDC17 (BioGRID/HPRD) [PMID 14607844]; VHL (IntAct/BioGRID) [PMID 28514442, 33961781].